T cell, Aorta
Mus musculus, CellMarker 2.0

Cell Ontology: CL:0000084
Papers: A major role of TWEAK/Fn14 axis as a therapeutic target for post-angioplasty restenosis. EBioMedicine 2019 (PMID 31395500) | Single-cell transcriptome analysis reveals cellular heterogeneity in the ascending aortas of normal and high-fat diet-fed mice. Experimental & molecular medicine 2021 (PMID 34548614) | Aortic heterogeneity across segments and under high fat/salt/glucose conditions at the single-cell level. National science review 2020 (PMID 34692110) | Single-cell RNA sequencing identifies an Il1rn /Trem1 macrophage subpopulation as a cellular target for mitigating the progression of thoracic aortic aneurysm and dissection ++. Cell discovery 2022 (PMID 35132073) | Single-cell analysis of salt-induced hypertensive mouse aortae reveals cellular heterogeneity and state changes. Experimental & molecular medicine 2021 (PMID 34862465)
Tissue: Aorta
Condition: normal

Marker genes (6):
- Cd3d (CD3 antigen, delta polypeptide): experiment (PMID 34548614, 34862465, 35132073)
- Cd3e (CD3 antigen, epsilon polypeptide): experiment (PMID 34692110)
- Cd3g (CD3 antigen, gamma polypeptide): experiment (PMID 34548614, 34862465, 35132073)
- Cxcr6 (C-X-C motif chemokine receptor 6): experiment (PMID 34862465)
- Nkg7 (natural killer cell group 7 sequence): experiment (PMID 34548614)
- Ptprc (protein tyrosine phosphatase receptor type C): experiment (PMID 34692110)
